CTD Gene-Disease Associations
Organism: Homo sapiens
Source: Harmonizome
Disease-gene interactions from manually curated literature

## Oculodigitoesophagoduodenal syndrome
Genes: MYCN

## Wilms Tumor, Aniridia, Genitourinary Anomalies, Mental Retardation, and Obesity Syndrome
Genes: BDNF, WAGRO

## Megalocytic interstitial nephritis
Genes: FAN1

## Toe Syndactyly, Telecanthus, and Anogenital and Renal Malformations
Genes: CCNQ

## Factor XIII, B Subunit, Deficiency Of
Genes: F13B

## Mobility Limitation
Genes: IL1B, CAT, JUN, YWHAQ

## Arthropathy, progressive pseudorheumatoid, of childhood
Genes: CCN6

## von Willebrand Disease, Type 3
Genes: VWF

## Gitelman Syndrome
OMIM mapping confirmed by DO. [SN]. (Human Disease Ontology, DOID_0050450)
Genes: SLC12A3

## PROSTATE CANCER, HEREDITARY, 1
Genes: RNASEL

## AGAMMAGLOBULINEMIA 6, AUTOSOMAL RECESSIVE
Genes: CD79B

## Cataract, Zonular Pulverulent 1
Genes: GJA8

## Prostate Cancer, Hereditary, 9
Genes: HOXB13

## Charcot-Marie-Tooth disease, Type 1C
Genes: LITAF

## Neutrophil Immunodeficiency Syndrome
Neutrophil immunodeficiency syndrome is a primary immunodeficiency characterized by neutrophilia with severe neutrophil dysfunction, leukocytosis, a predisposition to bacterial infections and poor wound healing, including an absence of pus in infected areas. (Orphanet Rare Disease Ontology, Orphanet_183707)
Genes: RAC2

## Hyperinsulinemic hypoglycemia, familial, 6
Genes: GLUD1

## Klippel Feil syndrome dominant type
Genes: GDF6

## Hypertension, Early-Onset, Autosomal Dominant, with Severe Exacerbation in Pregnancy
Genes: NR3C2

## Epilepsy, Nocturnal Frontal Lobe, Type 4
Genes: CHRNA2

## EPILEPTIC ENCEPHALOPATHY, EARLY INFANTILE, 12
Genes: PLCB1

## Niemann-Pick disease, type C2
Genes: NPC2

## Sertoli Cell-Only Syndrome
OMIM mapping confirmed by DO. [SN]. (Human Disease Ontology, DOID_0050457)
Genes: USP26

## MICROVASCULAR COMPLICATIONS OF DIABETES, SUSCEPTIBILITY TO, 2
Genes: EPO

## Coloboma of optic nerve
OMIM mapping confirmed by DO. [SN]. (Human Disease Ontology, DOID_11975)
Genes: PAX6

## Pyruvate Dehydrogenase Complex Deficiency Disease
A carbohydrate metabolic disorder characterized by the buildup of lactic acid in the body and a variety of neurological problems and caused by a deficiency of one of the three enzymes in the pyruvate dehydrogenase complex. (Human Disease Ontology, DOID_3649)
Genes: PDHA1, PDHB

## Macular dystrophy, retinal, 1, North Carolina type
Genes: MCDR1

## Methylcobalamin Deficiency, CblG Type
Genes: MTR

## Histiocytoma, Benign Fibrous
Genes: MMP21

## Pleural Diseases
Genes: TNC, CCL2, DDIT3

## Granuloma, Foreign-Body
Genes: TLR9

